# MP_SMALL_PENIS

Organism: Mus musculus
Source: MSigDB 2026.2.Mm, Mammalian Phenotype Ontology

reduced size of the organ of copulation and urination in the male

Members (9):
- Wdr11 (WD repeat domain 11)
- Kctd13 (potassium channel tetramerisation domain containing 13)
- Gnrh1 (gonadotropin releasing hormone 1)
- Nhlh2 (nescient helix loop helix 2)
- Fkbp4 (FK506 binding protein 4)
- Gnrhr (gonadotropin releasing hormone receptor)
- Lhcgr (luteinizing hormone/choriogonadotropin receptor)
- Kiss1r (KISS1 receptor)
- Arb2a (ARB2 cotranscriptional regulator A)

Exact source: MP:0005188
